# spermatogenic failure 48

Organism: Mus musculus
Source: Alliance of Genome Resources disease annotations
Evidence codes: IEA electronic annotation

A spermatogenic failure that is characterized by impaired spermatogenesis, primarily occurring at meiosis that has material basis in homozygous or compound heterozygous mutation in M1AP on chromosome 2p13.1.

Associated genes (1):
- M1ap (meiosis 1 associated protein): implicated via orthology, IEA based on M1AP (Hsa)

Identifier: DOID:0112176
Synonyms: M1AP-related condition; SPGF48
Parent terms: is a autosomal recessive disease; is a spermatogenic failure; is a azoospermia
